Organism: Saccharomyces cerevisiae S288C
Source: Saccharomyces Genome Database phenotype annotations

Genes whose perturbation gives this phenotype (1):
- ISU1 (iron-binding protein ISU1): reduction of function, classical genetics PMID:14741370

Phenotype: resistance to chemicals: decreased (iron(2+) sulfate)
Parent terms: is a resistance to chemicals: decreased
